RPSA2 (Homo sapiens): relations recorded in curated interaction databases

RPSA2 interacts with AATF (BioGRID) [PMID 33961781]; ABT1 (BioGRID) [PMID 33961781]; BMS1 (BioGRID) [PMID 33961781]; BYSL (BioGRID) [PMID 33961781]; C1orf35 (BioGRID) [PMID 33961781]; CCDC137 (BioGRID) [PMID 33961781]; CCDC59 (BioGRID) [PMID 33961781]; CCDC68 (BioGRID) [PMID 33961781]; CCNL1 (BioGRID) [PMID 33961781]; CCSER1 (BioGRID) [PMID 33961781]; CDC5L (BioGRID) [PMID 33961781]; CDK14 (BioGRID) [PMID 33961781]; CDR2 (BioGRID) [PMID 33961781]; CDR2L (BioGRID) [PMID 33961781]; CHERP (BioGRID) [PMID 33961781]; CNOT3 (BioGRID) [PMID 33961781]; COMMD4 (BioGRID) [PMID 33961781]; CRBN (BioGRID) [PMID 26990986]; CTCF (BioGRID) [PMID 33961781]; DDX10 (BioGRID) [PMID 33961781]; DDX21 (BioGRID) [PMID 33961781]; DDX27 (BioGRID) [PMID 33961781]; DHX36 (BioGRID) [PMID 33961781]; DHX57 (BioGRID) [PMID 33961781]; DKC1 (BioGRID) [PMID 33961781].
RPSA2 interacts with EIF4B (BioGRID) [PMID 29228324]; EPB41L4B (BioGRID) [PMID 33961781]; EPB41L5 (BioGRID) [PMID 33961781]; ESF1 (BioGRID) [PMID 33961781]; EWSR1 (BioGRID) [PMID 24999758]; FAM170A (BioGRID) [PMID 33961781]; FAU (BioGRID) [PMID 33961781]; GAR1 (BioGRID) [PMID 33961781]; GNL2 (BioGRID) [PMID 33961781]; GPATCH4 (BioGRID) [PMID 33961781]; GTPBP4 (BioGRID) [PMID 33961781]; GZF1 (BioGRID) [PMID 33961781]; H2AC21 (BioGRID) [PMID 33961781]; HEY2 (BioGRID) [PMID 33961781]; HNRNPL (BioGRID) [PMID 28611215]; HYPK (BioGRID) [PMID 33961781]; IMP3 (BioGRID) [PMID 33961781]; IMP4 (BioGRID) [PMID 33961781]; KNOP1 (BioGRID) [PMID 33961781]; KRI1 (BioGRID) [PMID 33961781]; KRR1 (BioGRID) [PMID 33961781]; LARP1 (BioGRID) [PMID 33961781]; LARP1B (BioGRID) [PMID 33961781]; LARP7 (BioGRID) [PMID 33961781]; LTV1 (BioGRID) [PMID 33961781].
RPSA2 interacts with LYAR (BioGRID) [PMID 33961781]; MCM2 (BioGRID) [PMID 25963833]; METTL1 (BioGRID) [PMID 33961781]; MPHOSPH10 (BioGRID) [PMID 33961781]; MRPS7 (BioGRID) [PMID 33961781]; NAT10 (BioGRID) [PMID 33961781]; NGDN (BioGRID) [PMID 33961781]; NHSL3 (BioGRID) [PMID 33961781]; NIFK (BioGRID) [PMID 33961781]; NOL10 (BioGRID) [PMID 33961781]; NOL12 (BioGRID) [PMID 33961781]; NOL6 (BioGRID) [PMID 33961781]; NOP14 (BioGRID) [PMID 33961781]; NOP16 (BioGRID) [PMID 33961781]; NOP53 (BioGRID) [PMID 33961781]; OR5M11 (BioGRID) [PMID 33961781]; OR6M1 (BioGRID) [PMID 33961781]; PARPBP (BioGRID) [PMID 33961781]; PGAM4 (BioGRID) [PMID 33961781]; PLEKHA4 (BioGRID) [PMID 31091453]; POLR1D (BioGRID) [PMID 33961781]; PPAN (BioGRID) [PMID 33961781]; PPM1B (BioGRID) [PMID 33961781]; PRRC2C (BioGRID) [PMID 33961781]; PURA (BioGRID) [PMID 33961781].
RPSA2 interacts with RBM19 (BioGRID) [PMID 33961781]; RIOK2 (BioGRID) [PMID 33961781]; RNF212 (BioGRID) [PMID 33961781]; RPL26 (BioGRID) [PMID 33961781]; RPL26L1 (BioGRID) [PMID 33961781]; RPL31 (BioGRID) [PMID 33961781]; RPL36AL (BioGRID) [PMID 33961781]; RPS10 (BioGRID) [PMID 33961781]; RPS13 (BioGRID) [PMID 33961781]; RPS14 (BioGRID) [PMID 33961781]; RPS15 (BioGRID) [PMID 33961781]; RPS15A (BioGRID) [PMID 33961781]; RPS16 (BioGRID) [PMID 33961781]; RPS17 (BioGRID) [PMID 33961781]; RPS18 (BioGRID) [PMID 33961781]; RPS19 (BioGRID) [PMID 33961781]; RPS2 (BioGRID) [PMID 33961781]; RPS21 (BioGRID) [PMID 33961781]; RPS24 (BioGRID) [PMID 33961781]; RPS3 (BioGRID) [PMID 33961781]; RPS3A (BioGRID) [PMID 33961781]; RPS4X (BioGRID) [PMID 33961781]; RPS4Y1 (BioGRID) [PMID 33961781]; RPS4Y2 (BioGRID) [PMID 33961781]; RPS5 (BioGRID) [PMID 33961781].
RPSA2 interacts with RPS6 (BioGRID) [PMID 33961781]; RPS8 (BioGRID) [PMID 33961781]; RPS9 (BioGRID) [PMID 33961781]; RPSA (BioGRID) [PMID 26186194, 28514442, 33961781]; RRP12 (BioGRID) [PMID 33961781]; RSBN1 (BioGRID) [PMID 33961781]; RSL1D1 (BioGRID) [PMID 33961781]; SDR16C5 (BioGRID) [PMID 33961781]; SF3B1 (BioGRID) [PMID 33961781]; SF3B2 (BioGRID) [PMID 33961781]; SGO1 (BioGRID) [PMID 33961781]; SLA2 (BioGRID) [PMID 33961781]; SLC25A47 (BioGRID) [PMID 33961781]; SPAST (BioGRID) [PMID 33961781]; SREK1 (BioGRID) [PMID 33961781]; SRP14 (BioGRID) [PMID 33961781]; SRPK2 (BioGRID) [PMID 33961781]; SRRM1 (BioGRID) [PMID 33961781]; SRSF5 (BioGRID) [PMID 33961781]; SSB (BioGRID) [PMID 33961781]; ST3GAL5 (BioGRID) [PMID 33961781]; STAU2 (BioGRID) [PMID 33961781]; SURF6 (BioGRID) [PMID 33961781]; TADA1 (BioGRID) [PMID 33961781]; TAS2R50 (BioGRID) [PMID 33961781].
RPSA2 interacts with THAP12 (BioGRID) [PMID 33961781]; TMEM154 (BioGRID) [PMID 33961781]; TRAPPC13 (BioGRID) [PMID 33961781]; TRIP12 (BioGRID) [PMID 33961781]; TSR1 (BioGRID) [PMID 33961781]; U2SURP (BioGRID) [PMID 33961781]; UTP23 (BioGRID) [PMID 33961781]; UTP3 (BioGRID) [PMID 33961781]; VEGFD (BioGRID) [PMID 33961781]; VPS37D (BioGRID) [PMID 33961781]; YBX1 (BioGRID) [PMID 33961781]; YBX3 (BioGRID) [PMID 33961781]; YTHDF1 (BioGRID) [PMID 33961781]; ZBTB11 (BioGRID) [PMID 33961781]; ZBTB24 (BioGRID) [PMID 33961781]; ZCRB1 (BioGRID) [PMID 33961781]; ZFP91 (BioGRID) [PMID 33961781]; ZFR (BioGRID) [PMID 33961781]; ZNF22 (BioGRID) [PMID 33961781]; ZNF512 (BioGRID) [PMID 33961781]; ZNF574 (BioGRID) [PMID 33961781]; ZNF768 (BioGRID) [PMID 33961781]; ZNF770 (BioGRID) [PMID 33961781]; ZSCAN25 (BioGRID) [PMID 33961781].